# PERHEXILINE

Organism: Homo sapiens
Source: Probes & Drugs

Targets (46):
- ABCB11 (ATP binding cassette subfamily B member 11): biochemical pActivity 4.49
- ADORA3 (adenosine A3 receptor): biochemical pActivity 4.85
- ADRA1A (adrenoceptor alpha 1A): biochemical pActivity 6.7
- ADRA1B (adrenoceptor alpha 1B): biochemical pActivity 6.7
- ADRA1D (adrenoceptor alpha 1D): biochemical pActivity 6.7
- ADRA2A (adrenoceptor alpha 2A): cellular pActivity 4.96
- ADRA2B (adrenoceptor alpha 2B): biochemical pActivity 4.82
- ADRA2C (adrenoceptor alpha 2C): biochemical pActivity 4.78
- ALOX15 (arachidonate 15-lipoxygenase): biochemical pActivity 4.5
- CHRM1 (cholinergic receptor muscarinic 1): biochemical pActivity 4.89; cellular pActivity 5.88
- CHRM2 (cholinergic receptor muscarinic 2): cellular pActivity 5.31
- CHRM3 (cholinergic receptor muscarinic 3): cellular pActivity 5.84
- CHRM4 (cholinergic receptor muscarinic 4): cellular pActivity 5.88
- CHRM5 (cholinergic receptor muscarinic 5): cellular pActivity 6.04
- CPT1A (carnitine palmitoyltransferase 1A): inhibitor; biochemical pActivity 4.11
- CPT1B (carnitine palmitoyltransferase 1B): inhibitor; biochemical pActivity 4.73; drug target
- CPT2 (carnitine palmitoyltransferase 2): inhibitor; biochemical pActivity 4.14
- CYP2D6 (cytochrome P450 family 2 subfamily D member 6 (gene/pseudogene)): cellular pActivity 6.03
- CYP3A4 (cytochrome P450 family 3 subfamily A member 4): biochemical pActivity 4.4
- EGFR (epidermal growth factor receptor): cellular pActivity 5.83
- FYN (FYN proto-oncogene, Src family tyrosine kinase): cellular pActivity 5.39
- GHSR (growth hormone secretagogue receptor): biochemical pActivity 5.21
- GPR55 (G protein-coupled receptor 55): biochemical pActivity 5.5
- HTR1A (5-hydroxytryptamine receptor 1A): cellular pActivity 5.04
- HTR2A (5-hydroxytryptamine receptor 2A): cellular pActivity 4.76
- HTR2B (5-hydroxytryptamine receptor 2B): cellular pActivity 4.92
- HTT (huntingtin): biochemical pActivity 4.6
- KCNH2 (potassium voltage-gated channel subfamily H member 2): biochemical pActivity 5.11; cellular pActivity 5.11
- KMT2A (lysine methyltransferase 2A): biochemical pActivity 5.12
- LMNA (lamin A/C): biochemical pActivity 5.15
- MAPT (microtubule associated protein tau): biochemical pActivity 6.9
- MC3R (melanocortin 3 receptor): biochemical pActivity 5.08
- MEN1 (menin 1): biochemical pActivity 5.12
- MITF (melanocyte inducing transcription factor): cellular pActivity 4.74
- MLNR (motilin receptor): biochemical pActivity 4.54
- NLRP1 (NLR family pyrin domain containing 1): biochemical pActivity 4.89
- NPSR1 (neuropeptide S receptor 1): biochemical pActivity 4.9
- OPRD1 (opioid receptor delta 1): biochemical pActivity 4.63
- OPRM1 (opioid receptor mu 1): biochemical pActivity 4.8
- REP: biochemical pActivity 5.2
- RORC (RAR related orphan receptor C): biochemical pActivity 4.68
- SIGMAR1 (sigma receptor chaperone 1): cellular pActivity 5.77
- SLC6A2 (solute carrier family 6 member 2): biochemical pActivity 5.14; cellular pActivity 5.48
- SLC6A3 (solute carrier family 6 member 3): biochemical pActivity 5.15
- SLC6A4 (solute carrier family 6 member 4): biochemical pActivity 4.8
- TP53 (tumor protein p53): biochemical pActivity 4.5
